Organism: Mus musculus (genes given as human orthologs)
Source: Harmonizome dataset WikiPathways Pathways 2014
Set type: pathway

Genes (74):
- TBP (TATA-box binding protein)
- POLR2J (RNA polymerase II subunit J)
- IKBKB (inhibitor of nuclear factor kappa B kinase subunit beta)
- JUN (Jun proto-oncogene, AP-1 transcription factor subunit)
- PIK3CA (phosphatidylinositol-4,5-bisphosphate 3-kinase catalytic subunit alpha)
- POLR2C (RNA polymerase II subunit C)
- GTF2B (general transcription factor IIB)
- TAF7 (TATA-box binding protein associated factor 7)
- ERCC3 (ERCC excision repair 3, TFIIH core complex helicase subunit)
- NCOR1 (nuclear receptor corepressor 1)
- MAPK9 (mitogen-activated protein kinase 9)
- HDAC3 (histone deacetylase 3)
- POLR2I (RNA polymerase II subunit I)
- CREBBP (CREB binding lysine acetyltransferase)
- ELK1 (ETS transcription factor ELK1)
- HRAS (HRas proto-oncogene, GTPase)
- GNB1 (G protein subunit beta 1)
- CREB1 (cAMP responsive element binding protein 1)
- TAF5 (TATA-box binding protein associated factor 5)
- GTF2H2 (general transcription factor IIH subunit 2)
- TAF6 (TATA-box binding protein associated factor 6)
- CDK7 (cyclin dependent kinase 7)
- IKBKG (inhibitor of nuclear factor kappa B kinase regulatory subunit gamma)
- EP300 (EP300 lysine acetyltransferase)
- GRB2 (growth factor receptor bound protein 2)
- POLR2K (RNA polymerase II, I and III subunit K)
- BCL2 (BCL2 apoptosis regulator)
- GNAS (GNAS complex locus)
- MAP2K1 (mitogen-activated protein kinase kinase 1)
- ESR1 (estrogen receptor 1)
- NFKB1 (nuclear factor kappa B subunit 1)
- HDAC7 (histone deacetylase 7)
- MNAT1 (MNAT1 component of CDK activating kinase)
- ILK (integrin linked kinase)
- HDAC4 (histone deacetylase 4)
- CHUK (component of inhibitor of nuclear factor kappa B kinase complex)
- HDAC5 (histone deacetylase 5)
- BRAF (B-Raf proto-oncogene, serine/threonine kinase)
- SP1 (Sp1 transcription factor)
- FOS (Fos proto-oncogene, AP-1 transcription factor subunit)
- POLR2G (RNA polymerase II subunit G)
- ERCC2 (ERCC excision repair 2, TFIIH core complex helicase subunit)
- GTF2H1 (general transcription factor IIH subunit 1)
- HDAC2 (histone deacetylase 2)
- GTF2H3 (general transcription factor IIH subunit 3)
- HDAC8 (histone deacetylase 8)
- POLR2F (RNA polymerase II, I and III subunit F)
- HDAC6 (histone deacetylase 6)
- BRCA1 (BRCA1 DNA repair associated)
- MAPK1 (mitogen-activated protein kinase 1)
- AKT1 (AKT serine/threonine kinase 1)
- SOS1 (SOS Ras/Rac guanine nucleotide exchange factor 1)
- SIN3A (SIN3 transcription regulator family member A)
- GNGT1 (G protein subunit gamma transducin 1)
- POLR2H (RNA polymerase II, I and III subunit H)
- SHC2 (SHC adaptor protein 2)
- POLR2A (RNA polymerase II subunit A)
- CCND1 (cyclin D1)
- GTF2E2 (general transcription factor IIE subunit 2)
- MAPK14 (mitogen-activated protein kinase 14)
- GTF2H4 (general transcription factor IIH subunit 4)
- GTF2A2 (general transcription factor IIA subunit 2)
- PRKACA (protein kinase cAMP-activated catalytic subunit alpha)
- POLR2E (RNA polymerase II, I and III subunit E)
- CCNH (cyclin H)
- GTF2F2 (general transcription factor IIF subunit 2)
- TAF12 (TATA-box binding protein associated factor 12)
- TAF9 (TATA-box binding protein associated factor 9)
- GPER1 (G protein-coupled estrogen receptor 1)
- SRC (SRC proto-oncogene, non-receptor tyrosine kinase)
- POLR2B (RNA polymerase II subunit B)
- GTF2E1 (general transcription factor IIE subunit 1)
- TAF13 (TATA-box binding protein associated factor 13)
- HDAC1 (histone deacetylase 1)

Gene set: Estrogen signalling(Mus musculus)
Link: http://www.wikipathways.org/instance/WP1244_r73501
